Organism: Bos taurus
Source: Gene Ontology annotations
Aspect: molecular function
Evidence codes: IBA biological aspect of ancestor; IEA electronic annotation; ISS sequence or structural similarity

Genes annotated directly (5):
- SNED1 (sushi, nidogen and EGF like domains 1): enables, IBA
- AAK1 (AP2 associated kinase 1): enables, ISS; IEA
- NOTCH4: enables, IBA
- JAG1: enables, IEA; IBA
- DLL3: enables, IBA

Genes annotated directly: enables, IEA (8):
- DLL1
- CUL3 (cullin 3)
- ADAM17 (ADAM metallopeptidase domain 17)
- JAG2
- HIF1AN (hypoxia inducible factor 1 subunit alpha inhibitor)
- MEGF10 (multiple EGF like domains 10)
- KCTD10 (potassium channel tetramerization domain containing 10)
- SNW1 (SNW domain containing 1)

Genes annotated directly: enables, IBA; IEA (4):
- DNER
- GALNT11 (polypeptide N-acetylgalactosaminyltransferase 11)
- NOTCH1
- TCIM (transcriptional and immune response regulator)

GO term: Notch binding
Binding to a Notch (N) protein, a surface receptor.
Identifier: GO:0005112
Synonyms: N binding; Notch receptor binding
Parent terms: is a signaling receptor binding
